Transcription factor: SEBOX (SEBOX homeobox)
Species: Homo sapiens
Database: ChEA3 tissue library, breast
Content: genes co-expressed with the factor in samples of this tissue

Co-expressed genes (300):
MYCLP2, GAMTP2, CDK20, LLNLF-136C3.1, AC007136.1, AC009014.3, PRAMEF26, RP11-544H14.1, MED15P6, RP4-593A12.1, NEK4P2, MRPS33P3, KRT18P4, AC090505.5, RP11-615I2.3, CCDC149, RP11-478B9.3, RFPL3, FEM1AP4, NUTM1, MTND2P20, TAAR5, PRDX3P3, CEACAMP5, ZP3,
TMEM97P2, DKKL1, MIPEPP1, IGHV2OR16-5, EXOSC3P2, RP11-434C1.5, OR6C4, AC069154.4, AKR1D1P1, KCNK16, KRTAP9-3, HNRNPA1P40, FAM220BP, ABC9-43961700F1.1, OR52A1, OLIG3, RP11-575G13.3, AKR1B1P6, OR5B3, RP11-158L12.2, RP11-88L20.1, RP11-48O20.5, CCL17, RP11-278L15.4, RP11-224O19.5,
MTCYBP10, CTD-2343P13.1, RP11-118D22.3, RP11-385M4.3, AC073091.2, RP11-359P18.5, MED15P7, AC004987.10, AC073150.6, RP11-278L15.3, SOST, TMEM273, CA15P1, HNRNPA1P69, GPHA2, KRTAP10-10, RP11-21G20.4, TECTB, KRTAP9-2, INKA2, AC007908.1, RP11-98L5.5, FEM1AP2, GGTLC5P, FLYWCH1P1,
RPS12P15, AF121897.4, MAGEB5, RP4-614C10.1, GSTA5, ELOCP32, RP11-638O6.1, REXO1L3P, RP11-758H6.1, RP4-810F7.1, ANKRD63, CTC-327F10.1, MTHFD2P4, RP11-427E4.1, CCNB1IP1P1, RP11-98P2.1, GGTLC4P, ANKS6, IGHV3OR16-16, LINC02694, ARL5AP2, RP11-295B17.6, AL133247.3, QRSL1P2, RP5-1059H15.1,
HOXB1, OTOG, IGKV2OR2-1, OR52B2, RABL2B, TBC1D22A, RPL7P25, ELOCP30, RP11-366M4.18, DCAF13P3, CTD-2315A10.2, DNAJB3P, RP4-663N10.3, MTND4P21, RP4-753D5.3, MTND4P25, P2RX6, AC005077.5, UNC93B6, TP53TG3GP, ATOH1, STRCP1, CDIPTOSP, BPIFA4P, RP11-365D9.1,
AKR1B10P1, JADE2, RCC2P7, CCDC187, RFPL3S, GGT3P, SPATA31C2, PLEKHD1, C9orf85, RP11-740D6.3, RBFOX3, OR5AK3P, RP11-265D19.7, RP11-138A23.1, HYAL6P, FEM1AP1, VAX2, CTD-2008P7.7, GLI1, RAB9BP1, RP11-813B8.2, OR51R1P, ACCS, RP11-12A20.4, RAET1M,
AL360294.1, PRAMEF11, TEX56P, RP11-228G3.1, DCAF13P1, GGT8P, MTND6P10, OR1P1, PHB1P2, GOLGA2P1, CCNT2P1, NUP210P1, TRBV6-4, MTND5P23, CTD-2336O2.2, RP11-191L9.5, OR4R3P, PIP5K1P2, GPR61, CCDC140, CICP13, ARGFXP1, RP11-144A16.5, RP11-986E7.2, RP11-428F18.2,
HMGB4, CFC1B, ESCO1, YRDCP2, KRTAP9-8, RP11-249C24.12, OR8B12, NME1P1, RNF138P2, ZNF526, MROH3P, PRPH, KRTAP12-3, RCC2P5, ZNF16, RNF113B, OR51I1, STRC, GUCY2GP, OR10AF1P, C19orf84, LILRP1, GRAMD4P1, PHKBP1, RP11-505K9.3,
RP4-609E1.2, RP11-272M24.2, RPL5P16, PHB1P14, ZNF214, CES4A, SPATA22, RP11-507J18.1, SATL1, RP6-186E3.1, IGHVIII-67-4, SIGLEC11, CDC20P1, RP11-841C19.4, BNIP3P2, RP3-455E7.1, CFL1P7, RP11-344L13.1, RILP, C1orf94, OR10J6P, GPR3, HCN4, GPN2, IL31RA,
MTHFD1P1, RP11-96K14.1, RP3-486D24.1, AF003529.2, SPDYE19P, EIF2AP4, CCL24, OR7E4P, GTF3AP6, AC074117.13, RP3-474G15.1, OR5H5P, AC016292.3, RP11-1017G21.3, CTD-2287O16.3, AC009541.1, OR10N1P, C2CD4D, AK2P2, TUBB8P5, HSD3B1, UBE3AP2, RP11-689J19.1, OR51E1, CSTP2,
UBE2HP1, DDX39BP2, GOT1L1, GAS2L2, BCLAF1P1, RPL26P30, AC213203.1, VTI1BP4, IGHV1OR15-2, ZNF790, GGTLC3, RP11-1394O16.1, ANKRD33, FAR2, AL928654.7, ZNF346, KLF18, ZNF587P1, OR5AL1, TPTE2, FSD1, RP11-12A20.13, PRAMEF17, RP11-534I8.1, RP11-468N14.10,
KRT18P24, POLHP1, ACER1, KRT18P3, GOLGA8S, PPIAP7, BCL2L13, HAUS8, RPEP5, PTGER1, STKLD1, OR52S1P, AC008746.5, CEND1, CBX3P5, VN1R96P, RP11-265D19.6, OR52E2, KLF14, RPL23AP54, ZNF705G, KRT18P45, SNX18P23, NPC1L1, PIN4P1
